Compound: TCMDC-123713
Species: Homo sapiens
Database: DGIdb

Targets (9):
- S1PR4 (sphingosine-1-phosphate receptor 4): DTC
- NFE2L2 (NFE2 like bZIP transcription factor 2): DTC
- S1PR1 (sphingosine-1-phosphate receptor 1): DTC
- ALPL (alkaline phosphatase, biomineralization associated): DTC
- OPRK1 (opioid receptor kappa 1): DTC
- ATXN2 (ataxin 2): DTC
- AGTR1 (angiotensin II receptor type 1): DTC
- WEE1 (WEE1 G2 checkpoint kinase): DTC
- SMAD3 (SMAD family member 3): DTC
